Relations of Homo sapiens MIR141 in curated interaction databases, through Pathway Commons

MIR141 interacts with ADARB1 (BioGRID) [PMID 28431233]; APOBEC3B (BioGRID) [PMID 28431233]; ATF1 (BioGRID) [PMID 28431233]; C1QBP (BioGRID) [PMID 28431233]; CPSF7 (BioGRID) [PMID 28431233]; DARS1 (BioGRID) [PMID 28431233]; DDX1 (BioGRID) [PMID 28431233]; DDX21 (BioGRID) [PMID 28431233]; DDX23 (BioGRID) [PMID 28431233]; DDX3X (BioGRID) [PMID 28431233]; DHX36 (BioGRID) [PMID 28431233]; EDC4 (BioGRID) [PMID 28431233]; EIF2AK2 (BioGRID) [PMID 28431233]; EPRS1 (BioGRID) [PMID 28431233]; ERAL1 (BioGRID) [PMID 28431233]; ESRP1 (BioGRID) [PMID 28431233]; FAM98A (BioGRID) [PMID 28431233]; FAM98B (BioGRID) [PMID 28431233]; FUS (BioGRID) [PMID 28431233]; G3BP2 (BioGRID) [PMID 28431233]; HARS2 (BioGRID) [PMID 28431233]; HNRNPA0 (BioGRID) [PMID 28431233]; HNRNPA1 (BioGRID) [PMID 28431233]; HNRNPA2B1 (BioGRID) [PMID 28431233]; HNRNPA3 (BioGRID) [PMID 28431233].
MIR141 interacts with HNRNPF (BioGRID) [PMID 28431233]; HNRNPH1 (BioGRID) [PMID 28431233]; HNRNPH2 (BioGRID) [PMID 28431233]; HNRNPH3 (BioGRID) [PMID 28431233]; HNRNPK (BioGRID) [PMID 28431233]; HNRNPL (BioGRID) [PMID 28431233]; HNRNPM (BioGRID) [PMID 28431233]; HNRNPR (BioGRID) [PMID 28431233]; IARS1 (BioGRID) [PMID 28431233]; IGF2BP1 (BioGRID) [PMID 28431233]; IGF2BP2 (BioGRID) [PMID 28431233]; IGF2BP3 (BioGRID) [PMID 28431233]; KARS1 (BioGRID) [PMID 28431233]; KNOP1 (BioGRID) [PMID 28431233]; LARP6 (BioGRID) [PMID 28431233]; LARP7 (BioGRID) [PMID 28431233]; LIN28A (BioGRID) [PMID 28431233]; LRPPRC (BioGRID) [PMID 28431233]; MARS1 (BioGRID) [PMID 28431233]; MATR3 (BioGRID) [PMID 28431233]; MSI2 (BioGRID) [PMID 28431233]; MYEF2 (BioGRID) [PMID 28431233]; NONO (BioGRID) [PMID 28431233]; NUDT16L1 (BioGRID) [PMID 28431233]; NUDT21 (BioGRID) [PMID 28431233].
MIR141 interacts with P3H1 (BioGRID) [PMID 28431233]; PDCD11 (BioGRID) [PMID 28431233]; PGAM5 (BioGRID) [PMID 28431233]; PLOD1 (BioGRID) [PMID 28431233]; PRMT1 (BioGRID) [PMID 28431233]; PTBP1 (BioGRID) [PMID 28431233]; PTBP3 (BioGRID) [PMID 28431233]; PUF60 (BioGRID) [PMID 28431233]; QARS1 (BioGRID) [PMID 28431233]; QKI (BioGRID) [PMID 28431233]; RARS1 (BioGRID) [PMID 28431233]; RBFOX2 (BioGRID) [PMID 28431233]; RBM14 (BioGRID) [PMID 28431233]; RBM14-RBM4 (BioGRID) [PMID 28431233]; RBM4 (BioGRID) [PMID 28431233]; RTCA (BioGRID) [PMID 28431233]; RTCB (BioGRID) [PMID 28431233]; SF3A1 (BioGRID) [PMID 28431233]; SF3A3 (BioGRID) [PMID 28431233]; SF3B1 (BioGRID) [PMID 28431233]; SF3B2 (BioGRID) [PMID 28431233]; SF3B3 (BioGRID) [PMID 28431233]; SF3B4 (BioGRID) [PMID 28431233]; SFPQ (BioGRID) [PMID 28431233]; SPOUT1 (BioGRID) [PMID 28431233].
MIR141 interacts with STRBP (BioGRID) [PMID 28431233]; SUGP2 (BioGRID) [PMID 28431233]; SYNCRIP (BioGRID) [PMID 28431233]; TAF15 (BioGRID) [PMID 28431233]; TENT2 (BioGRID) [PMID 28431233]; TRA2B (BioGRID) [PMID 28431233]; TRMT1L (BioGRID) [PMID 28431233]; UPF1 (BioGRID) [PMID 28431233]; UTP20 (BioGRID) [PMID 28431233]; YBX1 (BioGRID) [PMID 28431233]; YBX2 (BioGRID) [PMID 28431233]; YBX3 (BioGRID) [PMID 28431233]; ZC3H11A (BioGRID) [PMID 28431233]; ZNF346 (BioGRID) [PMID 28431233].